Gene list: dcstamp
Species: Homo sapiens
Database: Harmonizome dataset GeneRIF Biological Term Annotations
Description: dendrocyte expressed seven transmembrane protein. This gene encodes a seven-pass transmembrane protein that is primarily expressed in dendritic cells. The encoded protein is involved in a range of immunological functions carried out by dendritic cells. This protein plays a role in osteoclastogenesis and myeloid differentiation. Alternate splicing results in multiple transcript variants. [provided by RefSeq, Mar 2012] (NCBI Entrez Gene Database, 81501)
Set type: biological term
Association: gene-biological term associations from literature-supported statements describing functions of genes
Measurement: association by literature curation

Genes (9):
- CCL2 (C-C motif chemokine ligand 2)
- CD40 (CD40 molecule)
- CD40LG (CD40 ligand)
- COL1A1 (collagen type I alpha 1 chain)
- CREB3 (cAMP responsive element binding protein 3)
- DCST2 (DC-STAMP domain containing 2)
- DCSTAMP (dendrocyte expressed seven transmembrane protein)
- IFNG (interferon gamma)
- OS9 (OS9 endoplasmic reticulum lectin)
